negative regulation of triglyceride biosynthetic process
Drosophila melanogaster, Gene Ontology annotations

Any process that decreases the rate, frequency, or extent of triglyceride biosynthesis. Triglyceride biosynthesis is the collection of chemical reactions and pathways resulting in the formation of triglyceride, any triester of glycerol.

Identifier: GO:0010868
Synonyms: negative regulation of triacylglycerol biosynthetic process
Parent terms: is a regulation of triglyceride biosynthetic process; is a negative regulation of lipid biosynthetic process; is a negative regulation of triglyceride metabolic process
Regulates: negatively regulates triglyceride biosynthetic process
Aspect: biological process
Evidence codes: IMP mutant phenotype

Genes annotated directly (1):
- Cds (CDP-diacylglycerol synthase): involved in, IMP PMID:24603715
